Organism: Drosophila melanogaster
Source: Gene Ontology annotations
Aspect: biological process
Evidence codes: IBA biological aspect of ancestor; IGI genetic interaction; IMP mutant phenotype; ISS sequence or structural similarity

Genes annotated directly (38):
- Sumo (Small ubiquitin like modifier): involved in, IMP PMID:23637637
- Akt (Akt kinase): involved in, IMP PMID:21464442
- LpR1 (Lipophorin receptor 1): involved in, IMP PMID:33893307
- Ire1 (Inositol-requiring enzyme-1): involved in, IMP PMID:34381963
- mir-iab-8 (mir-iab-8 stem loop): involved in, IMP PMID:39005109
- bmm (brummer): involved in, IMP PMID:17488184; IBA
- chico (chico): involved in, IMP PMID:21464442
- Tsc1 (Tsc1): involved in, IGI with gig PMID:17136098
- Adck1 (aarF domain containing kinase 1): involved in, ISS; IBA
- slif (slimfast): involved in, IMP PMID:17136098
- Sik3 (Salt-inducible kinase 3): involved in, IMP PMID:21565616
- puml (pummelig): involved in, IBA
- GLaz (Glial Lazarillo): involved in, IMP PMID:33893307
- Rheb (Ras homolog enriched in brain): involved in, IMP PMID:21464442
- ftz-f1 (ftz transcription factor 1): involved in, IMP PMID:23637637
- gig (gigas): involved in, IGI with FB:FBgn0290397 PMID:17136098
- InR (Insulin-like receptor): involved in, IMP PMID:11832249; IMP PMID:21464442
- CG17841 (uncharacterized protein): involved in, IBA
- svp (seven up): involved in, IMP PMID:29487137
- boss (bride of sevenless): involved in, IMP PMID:18832180
- Pi3K92E (Phosphatidylinositol 3-kinase 92E): involved in, IMP PMID:11832249; IMP PMID:21464442
- Fitm (Fat storage inducing transmembrane protein): involved in, ISS; IBA
- Adck5 (aarF domain containing kinase 5): involved in, ISS
- Snmp1 (Sensory neuron membrane protein 1): involved in, IMP PMID:23637637
- Sap-r (Saposin-related): involved in, IMP PMID:28389479; IBA
- Egm (Enigma): involved in, IMP PMID:16434470
- Itpr (Inositol 1,4,5,-trisphosphate receptor): involved in, IMP PMID:29017032
- Atf3 (Activating transcription factor 3): involved in, IMP PMID:22851689
- dob (doppelganger von brummer): involved in, IBA
- AkhR (Adipokinetic hormone receptor): involved in, IMP PMID:17488184; IMP PMID:29017032
- S6k (Ribosomal protein S6 kinase): involved in, IMP PMID:21464442
- Aps (Aps pyrophosphatase): involved in, IMP PMID:26168034
- Akh (Adipokinetic hormone): involved in, IMP PMID:26275422
- Lpin (Lipin): involved in, IMP PMID:21300783
- Myc (Myc): involved in, IMP PMID:23608455
- ptc (patched): involved in, IMP PMID:18198278
- Pten (Phosphatase and tensin homolog): involved in, IMP PMID:17136098
- Jabba (jabba): involved in, IMP PMID:29326167

Further genes annotated to more specific terms (41):
- ktub (king tubby)
- hep (hemipterous)
- FASN1 (Fatty acid synthase 1)
- GstE14 (Glutathione S transferase E14)
- NLaz (Neural Lazarillo)
- wrd (well-rounded)
- cue (cueball)
- Npc1b (Niemann-Pick type C-1b)
- PK1-R (Pyrokinin 1 receptor)
- Lst (Limostatin)
- Lztr1 (Leucine zipper like transcription regulator 1)
- Ppcs (Phosphopantothenoylcysteine synthetase)
- ORMDL (Orosomucoid 1-like)
- mag (magro)
- Hr96 (Hormone receptor-like in 96)
- CPT2 (Carnitine palmitoyltransferase 2)
- Gnmt (Glycine N-methyltransferase)
- Desat1 (Desaturase 1)
- iPLA2-VIA (calcium-independent phospholipase A2 VIA)
- Dark (Death-associated APAF1-related killer)
- Npc2a (Niemann-Pick type C-2a)
- Lnk (Lnk)
- SREBP (Sterol regulatory element binding protein)
- Mondo (mondo)
- CG8112 (uncharacterized protein)
- SNF4Agamma (SNF4/AMP-activated protein kinase gamma subunit)
- EcR (Ecdysone receptor)
- Npc1a (Niemann-Pick type C-1a)
- Lamtor1 (Late endosomal/lysosomal adaptor, MAPK and MTOR activator 1)
- snz (snazarus)
- Ilp2 (Insulin-like peptide 2)
- AdipoR (Adiponectin receptor)
- hll (heimdall)
- hppy (happyhour)
- CYLD (Cylindromatosis)
- sit (stuck in traffic)
- fbl (fumble)
- Ppat-Dpck (Bifunctional Phosphopantetheine adenylyltransferase - Dephospho-CoA kinase)
- Torsin (torsin)
- CG11069 (uncharacterized protein)
- Fatp1 (Fatty acid transport protein 1)

GO term: lipid homeostasis
Any process involved in the maintenance of an internal steady state of lipid within an organism or cell.
Identifier: GO:0055088
Parent terms: is a chemical homeostasis
Child terms with annotated genes: fatty acid homeostasis (3); acylglycerol homeostasis (32); phospholipid homeostasis (1); sterol homeostasis (17); intracellular sphingolipid homeostasis (1)
